Type 2-associated eosinophil, Belly
Mus musculus, CellMarker 2.0

Papers: Transcriptional Profiling of Mouse Eosinophils Identifies Distinct Gene Signatures Following Cellular Activation. Frontiers in immunology 2022 (PMID 34970274)
Tissue: Belly
Condition: normal

Marker genes (2):
- Cd101 (CD101 antigen): experiment (PMID 34970274)
- Cd34 (CD34 antigen): experiment (PMID 34970274)
